# multiple congenital anomalies-hypotonia-seizures syndrome

Organism: Rattus norvegicus
Source: Rat Genome Database disease ontology annotations
Evidence codes: ISO sequence orthology

A lipid metabolism disorder that is characterized by severe global developmental delay, hypotonia, and early-onset seizures, associated with multiple cardiac, genitourinary, and gastrointestinal congenital anomalies.

Genes annotated directly (1):
- Pign (phosphatidylinositol glycan anchor biosynthesis, class N): ISO from ClinVar PMID:16199547

Further genes annotated to more specific terms (3):
Pigq, Piga, Pigt

Identifier: DOID:0080503
Parent terms: is a physical disorder; is a visual epilepsy; is a syndrome; is a lipid metabolism disorder; is a Muscle Hypotonia; is a Multiple Abnormalities
Child terms with annotated genes: multiple congenital anomalies-hypotonia-seizures syndrome 1 (1); multiple congenital anomalies-hypotonia-seizures syndrome 2 (1); multiple congenital anomalies-hypotonia-seizures syndrome 3 (1); multiple congenital anomalies-hypotonia-seizures syndrome 4 (1)
